# A1207

Organism: Homo sapiens
Source: Harmonizome dataset CCLE Cell Line Gene CNV Profiles
Set type: cell line
Association: gene-cell line associations by copy number variation of gene across cell lines
Measurement: copy number variation by microarray

High copy number (366):
LSAMP, ZC3HC1, ECM2, IL1RAPL1, OR4F5, CENPP, FAM138A, MIR514A2, MIR514A3, TECTB, CHIAP2, STRC, GUCY2GP, TFRC, SCGB2A2, MIR1233-1, MIR1233-2, SMC5-DT, CFAP95-DT, CFAP95, PTAR1, BANCR, MAMDC2-AS1, KRTAP9-8, LOC100630923,
KLF9, SMC5, BLOC1S6, MAMDC2, ENTREP1, KRTAP9-3, MIR147B, COXFA4L3, SLC30A4, HMGN2P46, CATSPER2, TRPM3, SLC28A2, UBR1, CDAN1, TTBK2, LRRC57, HAUS2, EIF3J-DT, EIF3J, CTDSPL2, GATM, AFG2B, TERB2, ELL3,
ZSCAN29, LCMT2, TGM5, TGM7, EPB42, MAPDA, TMEM62, CCNDBP1, MRPL39, SULT2B1, TUBGCP4, SQOR, SERF2, SERINC4, MIR1282, SERF2-C15ORF63, HYPK, MFAP1, SNAP23, ZNF106, STARD9, PATL2, B2M, SPG11, LOC729737,
GOLM2, CAVIN4, TMEFF1, CKMT1A, PDIA3, TP53BP1, PIN4P1, WDR76, MSANTD3-TMEFF1, TRIM69, CATSPER2P1, MAP1A, VPS53, FRMD5, CEMIP2, C9orf57, CHEK2P2, GDA, COPS2, NDUFAF4P1, MIR4716, GOLGA6L6, SECISBP2L, SLC12A1, ABHD17B,
C9orf85, CTXN2, ZFAND5, FBN1, GSTA2, RASEF, DUT, REREP3, SLC24A5, MYEF2, EID1, GOLGA8CP, CEP152, SHC4, TMC1, RPSAP9, RFK, ALDH1A1, OR4N4, MAGI2-AS3, C9orf153, IRAG1, MIR548AU, ISCA1, TUT7,
TLE4, OR4N3P, OR4M2, NMRK1, HERC2P3, OSTF1, PPIP5K1, GALK2, UBQLN1, FOXB2, IDNK, CARNMT1, C9orf40, TLE1, PSAT1, ADCY2, VPS13A-AS1, GCNT1, PCA3, VPS13A, RORB, PRSS45P, FGF7, AGTPBP1, PRUNE2,
DTWD1, LOC440173, GAS1, LOC494127, LINC02872, LOC100506834, SPATA31D5P, SPATA31D3, SPATA31D1, SPATA31D4, RSL24D1, GNA14, MIR1266, DUOXA1, DUOXA2, DUOX1, GNB5, SHF, MIER3, TRPM6, SETD9, CTSL3P, CTSL, DAPK1, GOLM1,
TEX9, FAM227B, SLC35E4, MIR3200, DUSP18, SEC14L6, TCN2, PES1, GAL3ST1, DDX4, QNG1, HNRNPK, MIR7-1, RMI1, BCL2L10, GKAP1, MIR628, MNS1, NCOR1, ACTR3C, MINDY2, PIERCE2, FRMD3, MYO5C, SPIN1,
HDC, SLC27A2, SLC28A3, LOC392364, CTSLP8, SPATA31E1, NAA35, FLJ20518, PCSK5, LOC389765, CABP7, NIPSNAP1, ANXA1, UQCR10, IL6ST, MIR4290, HSP90AB4P, LOC286370, S1PR3, FAM81A, LOC286238, NXNL2, MIR4289, ACTBL2, LYSMD2,
AMY2A, SLTM, TMOD2, TMOD3, BNIP2, ATP8B4, SDC4P, SEC14L4, SEC14L3, LEO1, MAPK6, GCNT3, GTF2A2, RFPL1S, RFPL1, MIR2116, RFX7, LDHAL6B, DNAAF4, SPATA31C2, CKS2, SECISBP2, MIR3153, CDK20, SHC3,
TJP2, TUG1, ZNF280D, PIGB, SEC14L2, RNF215, MTFP1, CEP78, THOC5, IL31RA, ZMAT5, UNQ6494, WDR72, MORC2-AS1, FOXB1, SLC38A9, CCNB2, MAP3K1, RNF111, SCG3, DMXL2, ESM1, ALDH1A2, GZMA, AP4E1,
DCAF13P3, ONECUT1, ANKRD55, LOC145783, NTRK2, CCPG1, MYO1E, GPBP1, GADD45G, ARPP19, MORC2, RAB27A, KIAA1656, CCDC157, MYO5A, AQP9, ASCC2, GABPB1-IT1, GABPB1-AS1, MIR4712, GABPB1, SEMA4D, DNAAF4-CCPG1, NF2, NEDD4,
MIR4713, TIPE3, GLDN, CYP19A1, GZMK, GPX8, MIR449B, CDC20B, MIR449C, MIR449A, PYGO1, MTREX, GAS2L1, MIR5687, RNF138P1, PLPP1, ADAM10, MCIDAS, CCNO, OSBP2, C2CD4A, LOC91450, SH2D7, MIR1272, RBPMS2,
PIF1, PLEKHO2, KIF27, RHBDD3, EMID1, DHX29, POLR2M, PRTG, UNC13C, IDH3A, SNORD125, MIR3653, AP1B1, RASL10A, EWSR1, CIB2, LOC645752, TRPM7, SPPL2A, CASTOR1, TBC1D10A, USP8, PRKACG, FXN, ICE2,
TMEM252, DUOX2, KREMEN1, IGDCC3, PCLAF, TRIP4, OAZ2, TBC1D2B, PDCD7, KBTBD13, UBAP1L, CLPX, SPG21, ANKDD1A, ZNF609, PABIR1

Low copy number (136):
FARSB, AP1G1, DNTT, MOGAT1, ACSL3, KCNE4, LINC00502, WDFY1, SCG2, AP1S3, GPR20, LINC01300, SLC45A4, DENND3, ADGRB1, PSCA, LOC100288181, LY6K, ARC, GRIN2D, GRWD1, CCDC140, SGPP2, LINC00624, PTP4A3,
LOC645949, JRK, LINC00051, RPP40, NOP14, NOP14-AS1, PAX3, MROH5, ELAVL4, C1orf185, DMRTA2, CDYL, RNF4, MIR4472-1, CELF2, LINC00226, FAM234A, SNX29P2, COL6A5, NBPF10, TSNARE1, NBPF11, PDIA3P1, PRKAB2, HYDIN2,
CHD1L, ALDH3A2, ANXA9, CDC42SE1, MLLT11, MINDY1, C1orf56, BNIPL, GABPB2, SF3B4, MTMR11, OTUD7B, H2AC20, H2BC21, SV2A, H2AC21, BOLA1, PLEKHO1, PRPF3, MIR4257, MCL1, ECM1, FALEC, ADAMTSL4, CTSS,
ENSA, TARS2, CTSK, GOLPH3L, FMO5, PEX11B, RBM8A, GNRHR2, HJV, ITGA10, TXNIP, ANKRD34A, POLR3GL, LIX1L, CERS2, CIART, C1orf54, ANP32E, APH1A, CA14, CARMIL1, RPRD2, HORMAD1, RGS7, SPNS3,
LOC728989, NUDT17, PIAS3, POLR3C, CD160, POU6F2, GPHRA, SETDB1, PRUNE1, H2BC20P, VPS45, ASB1, PDZK1, ANKRD35, RNF115, MRPS21, DHRS4-AS1, SOAT1, ARNT, GLI3, GPHRB, GJA8, ACP6, MIR5087, DHRS4,
AGBL4, CDC73, GJA5, TUSC3, BCL9, CLDN14, MIR222, MIR221, TMEM132D, NBPF14, CDKN2C
